# acid pH resistance: decreased (acetic acid)

Organism: Saccharomyces cerevisiae S288C
Source: Saccharomyces Genome Database phenotype annotations

Genes whose perturbation gives this phenotype (14):
- RIM101 (alkaline-responsive transcriptional regulator RIM101): null, classical genetics PMID:19220866
- BIT61 (Bit61p): null, large-scale survey, low pH (pH 4.16) PMID:10407277
- YRO2 (Yro2p): null, classical genetics PMID:25503505
- RRG9 (mitochondrial ribosome assembly protein RRG9): null, large-scale survey, low pH (pH 3.8) PMID:10407277
- YPT10 (Rab family GTPase YPT10): null, large-scale survey, low pH (pH 4.16) PMID:10407277
- ZNF1 (DNA-binding domain containing protein): null, classical genetics, defect is exacerbated during growth on nonfermentable carbon source PMID:25673751
- TEL1 (DNA-binding protein kinase TEL1): null, classical genetics, tel1-Δ cells show complete lack of growth on 80 mM acetic acid unless supplemented with quercetin PMID:29606760
- RTT106 (Rtt106p): null, large-scale survey, low pH (pH 4.16) PMID:10407277
- MRH1 (Mrh1p): null, classical genetics PMID:25503505
- TPN1 (Tpn1p): null, large-scale survey, low pH (pH 4.16) PMID:10407277
- IRC8 (Irc8p): null, large-scale survey, low pH (pH 3.8) PMID:10407277
- RCY1 (Rcy1p): null, large-scale survey, low pH (pH 4.16) PMID:10407277
- RSP5 (NEDD4 family E3 ubiquitin-protein ligase): reduction of function, classical genetics, pH 4.4 PMID:29106511
- YGR226C: null, large-scale survey, low pH (pH 4.16) PMID:10407277

Parent terms: is a acid pH resistance: decreased
